# Wide anterior fontanel

Organism: Homo sapiens
Source: Enrichr library DisGeNET
Set type: genes associated with a disease
Resource: https://www.disgenet.org

Genes (57):
- ADAMTS2 (ADAM metallopeptidase with thrombospondin type 1 motif 2)
- ANTXR1 (ANTXR cell adhesion molecule 1)
- ARX (aristaless related homeobox)
- ATP6V0A2 (ATPase H+ transporting V0 subunit a2)
- B3GLCT (beta 3-glucosyltransferase)
- CDC45 (cell division cycle 45)
- COL11A1 (collagen type XI alpha 1 chain)
- COL11A2 (collagen type XI alpha 2 chain)
- COL1A1 (collagen type I alpha 1 chain)
- COL1A2 (collagen type I alpha 2 chain)
- CREBBP (CREB binding lysine acetyltransferase)
- CRTAP (cartilage associated protein)
- DCHS1 (dachsous cadherin-related 1)
- DVL1 (dishevelled segment polarity protein 1)
- EP300 (EP300 lysine acetyltransferase)
- ETFA (electron transfer flavoprotein subunit alpha)
- ETFB (electron transfer flavoprotein subunit beta)
- ETFDH (electron transfer flavoprotein dehydrogenase)
- FAT4 (FAT atypical cadherin 4)
- FGFR2 (fibroblast growth factor receptor 2)
- FGFR3 (fibroblast growth factor receptor 3)
- FLNA (filamin A)
- HRAS (HRas proto-oncogene, GTPase)
- KIF7 (kinesin family member 7)
- LIG4 (DNA ligase 4)
- LRP2 (LDL receptor related protein 2)
- MASP1 (MBL associated serine protease 1)
- MED12 (mediator complex subunit 12)
- MTOR (mechanistic target of rapamycin kinase)
- NSMCE3 (NSE3 component of SMC5/6 complex)
- NSUN2 (NOP2/Sun RNA methyltransferase 2)
- P3H1 (prolyl 3-hydroxylase 1)
- PEX1 (peroxisomal biogenesis factor 1)
- PEX10 (peroxisomal biogenesis factor 10)
- PEX11B (peroxisomal biogenesis factor 11 beta)
- PEX12 (peroxisomal biogenesis factor 12)
- PEX13 (peroxisomal biogenesis factor 13)
- PEX14 (peroxisomal biogenesis factor 14)
- PEX16 (peroxisomal biogenesis factor 16)
- PEX19 (peroxisomal biogenesis factor 19)
- PEX2 (peroxisomal biogenesis factor 2)
- PEX26 (peroxisomal biogenesis factor 26)
- PEX3 (peroxisomal biogenesis factor 3)
- PEX5 (peroxisomal biogenesis factor 5)
- PEX6 (peroxisomal biogenesis factor 6)
- PIEZO2 (piezo type mechanosensitive ion channel component 2)
- POR (cytochrome p450 oxidoreductase)
- ROR2 (ROR family WNT receptor 2)
- SEC23A (SEC23 homolog A, COPII component)
- SH3PXD2B (SH3 and PX domains 2B)
- SKI (SKI proto-oncogene)
- SLC25A24 (solute carrier family 25 member 24)
- SMG9 (SMG9 nonsense mediated mRNA decay factor)
- SOX9 (SRY-box transcription factor 9)
- TALDO1 (transaldolase 1)
- TSHB (thyroid stimulating hormone subunit beta)
- WNT5A (Wnt family member 5A)
